Organism: Danio rerio
Source: Gene Ontology annotations
Aspect: biological process
Evidence codes: IBA biological aspect of ancestor

Genes annotated directly (1):
- cspg5a (chondroitin sulfate proteoglycan 5a): involved in, IBA

GO term: glial cell projection elongation
The process of creating an elongation or projection from a glial cell.
Identifier: GO:0106091
Parent terms: is a cell projection morphogenesis; part of glial cell development
